Organism: Drosophila melanogaster
Source: Gene Ontology annotations
Aspect: biological process
Evidence codes: IMP mutant phenotype

Genes annotated directly (1):
- tim (timeless): involved in, IMP PMID:17600215

Further genes annotated to more specific terms (14):
- per (period)
- gl (glass)
- Plc21C (Phospholipase C at 21C)
- CG13088 (uncharacterized protein)
- phr6-4 ((6-4)-photolyase)
- CG7148 (uncharacterized protein)
- cry (cryptochrome)
- jet (jetlag)
- Rh5 (Rhodopsin 5)
- Pdf (Pigment-dispersing factor)
- Rh6 (Rhodopsin 6)
- Rh7 (Rhodopsin 7)
- norpA (no receptor potential A)
- hid (head involution defective)

GO term: photoperiodism
Any process that results in a change in state or activity of an organism (in terms of movement, secretion, enzyme production, gene expression, etc.) as a result of detection of, or exposure to, a period of light or dark of a given length, measured relative to a particular duration known as the 'critical day length'. The critical day length varies between species.
Identifier: GO:0009648
Synonyms: response to day length; response to night length; response to photoperiod
Parent terms: is a response to light stimulus
Child terms with annotated genes: response to photoperiod, blue light (1); entrainment of circadian clock by photoperiod (14)
